ZNF3
Homo sapiens, miEAA, NPInter mature

microRNAs (50):
- hsa-miR-1236-3p
- hsa-miR-1237-3p
- hsa-miR-1255a
- hsa-miR-1255b-5p
- hsa-miR-125a-3p
- hsa-miR-130a-3p
- hsa-miR-130b-3p
- hsa-miR-149-3p
- hsa-miR-185-3p
- hsa-miR-187-3p
- hsa-miR-1909-3p
- hsa-miR-193b-3p
- hsa-miR-20a-3p
- hsa-miR-216a-3p
- hsa-miR-2276-3p
- hsa-miR-23a-3p
- hsa-miR-23b-3p
- hsa-miR-23c
- hsa-miR-25-3p
- hsa-miR-26a-1-3p
- hsa-miR-26a-2-3p
- hsa-miR-296-3p
- hsa-miR-301a-3p
- hsa-miR-301b-3p
- hsa-miR-3118
- hsa-miR-3182
- hsa-miR-32-3p
- hsa-miR-363-5p
- hsa-miR-367-3p
- hsa-miR-423-3p
- hsa-miR-4257
- hsa-miR-4295
- hsa-miR-4325
- hsa-miR-452-3p
- hsa-miR-454-3p
- hsa-miR-493-3p
- hsa-miR-511-5p
- hsa-miR-515-3p
- hsa-miR-519e-3p
- hsa-miR-548v
- hsa-miR-548x-3p
- hsa-miR-570-3p
- hsa-miR-633
- hsa-miR-650
- hsa-miR-877-3p
- hsa-miR-891a-5p
- hsa-miR-92a-1-5p
- hsa-miR-92b-3p
- hsa-miR-93-3p
- hsa-miR-940
